Organism: Homo sapiens
Source: Harmonizome
Phenotype-causing gene mutations of human phenotypes from disease knowledgebases

reduced von willebrand factor activity: NBEAL2, VWF
  Decreased activity of von Willebrand factor. Von Willebrand factor mediates the adhesion of platelets to the collagen exposed on endothelial cell surfaces. (Human Phenotype Ontology, HP_0008330)
lacrimal duct aplasia: EYA1, FRAS1, FREM2, GRIP1
  A congenital defect resulting in absence of the lacrimal duct. (Human Phenotype Ontology, HP_0007925)
decreased numbers of nephrons: HNF1B
  A reduction in the count of nephrons per kidney. (Human Phenotype Ontology, HP_0005563)
impaired memory b-cell generation: CD40, CD40LG, IKBKG
  Impaired production of memory cells, the B-cells that persist for years or an entire lifetime and which confer rapid and enhanced response to secondary challenge. (Human Phenotype Ontology, HP_0002847)
peters anomaly: B3GLCT, CRPPA, POMT1, POMT2
  A form of anterior segment dysgenesis in which abnormal cleavage of the anterior chamber occurs. Peters anomaly is characterized by central, paracentral, or complete corneal opacity. (Human Phenotype Ontology, HP_0000659)
deuteranomoly: OPN1MW
  A type of anomalous trichromacy associated with abnormal M photopigment, such that the absorption spectrum is shifted toward L wavelengths. Affected individuals have difficulties distinguishing between red and green. (Human Phenotype Ontology, HP_0011520)
thickened achilles tendon: HGD
  An abnormal thickening of the Achilles tendon. (Human Phenotype Ontology, HP_0004690)
cuboid-shaped vertebral bodies: ABCC9
optic disc drusen: MFRP, TMEM98
  Optic disc drusen are acellular, calcified deposits within the optic nerve head. Optic disc drusen are congenital and developmental anomalies of the optic nerve head, representing hyaline-containing bodies that, over time, appear as elevated, lumpy irregularities on the anterior portion of the optic nerve. (Human Phenotype Ontology, HP_0012426)
smooth tongue: LIFR, WNT10A
  Glossy appearance of the entire tongue surface. (Human Phenotype Ontology, HP_0010298)
difficulty in tongue movements: ALS2, FRAS1, FREM2, GRIP1
movement abnormality of the tongue: ALS2, FRAS1, FREM2, GRIP1
tongue nodules: OFD1, RBM10, TCTN3
increased urinary potassium: BSND, CLCNKA, CLCNKB, KCNJ1, SLC12A1
  An increased concentration of potassium(1+) in the urine. (Human Phenotype Ontology, HP_0003081)
hypoplastic helices: FRAS1, FREM2, GNAI3, GRIP1, PLCB4, TFAP2A
  Underdevelopment of the helix, i.e., of the outer rim of the pinna. (Human Phenotype Ontology, HP_0008589)
breathing dysregulation: AHI1, CEP290, ELP1, INPP5E, TMEM216, TMEM67
hypertension associated with pheochromocytoma: KIF1B, RET, SDHB, SDHC, SDHD, VHL
  A type of hypertension associated with pheochromocytoma. (Human Phenotype Ontology, HP_0002640)
shallow acetabular fossae: GATA1, GNPTAB, HOXA11, RAB23, SMARCAL1
monochromacy: CNGA3, CNGB3, CNNM4, GNAT2, OPN1LW, OPN1MW
  Complete color blindness, a complete inability to distinguish colors. Affected persons cannot perceive colors, but only shades of gray. (Human Phenotype Ontology, HP_0007803)
adrenocortical carcinoma: APC, CDKN1C, H19, KCNQ1OT1, NSD1, TP53
  An adrenal cortex cancer that forms in the outer layer of tissue of the adrenal gland and that has_material_basis_in abnormally proliferating cells derives_from epithelial cells. (Human Disease Ontology, DOID_3948)
hypoplastic superior helix: FRAS1, FREM2, GNAI3, GRIP1, PLCB4, TFAP2A
hypoketotic hypoglycemia: CPT1A, CPT2, DOLK, HADH, HADHA, HADHB
  A decreased concentration of glucose in the blood associated with a reduced concentration of ketone bodies. (Human Phenotype Ontology, HP_0001985)
fetal polyuria: BSND, CLCNKA, CLCNKB, KCNJ1, SLC12A1
  Abnormally increased production of urine by the fetus resulting in polyhydramnios. (Human Phenotype Ontology, HP_0001563)
hypokalemic metabolic alkalosis: BSND, CLCNKA, CLCNKB, KCNJ1, KCNJ10, SLC12A1
elevated urinary catecholamines: KIF1B, NME1, RET, SDHB, SDHD, VHL
  An increased concentration of catecholamine in the urine. (Human Phenotype Ontology, HP_0011976)
abnormality of krebs cycle metabolism: FH, FXN, MMAA, MMAB, MMACHC, MMADHC
  An abnormality of the tricarboxylic acid cycle. (Human Phenotype Ontology, HP_0000816)
enlargement of the ankles: CLCN5, CYP27B1, CYP2R1, SLC34A3, VDR
decreased serum progesterone: EIF2B1, EIF2B2, EIF2B3, EIF2B4, EIF2B5
decreased glomerular filtration rate: BSND, CLCNKA, CLCNKB, G6PC1, MUC1, SLC37A4
  An abnormal reduction in the volume of water filtered out of plasma through glomerular capillary walls into Bowman's capsules per unit of time. (Human Phenotype Ontology, HP_0012213)
decreased methionine synthase activity: ABCD4, LMBRD1, MMACHC, MMADHC, MTRR
  A reduction in methionine synthase activity. (Human Phenotype Ontology, HP_0003524)

Collection: HPO Gene-Disease Associations
